Organism: Homo sapiens
Source: ChEA3 tissue library, liver
Content: genes co-expressed with the factor in samples of this tissue

Co-expressed genes (300):
CPNE1, MACROH2A2, EPOP, IGDCC3, SOX12, COL9A3, TRIM71, GPHA2, ETV4, NT5DC2, NALF2, TRPC4AP, DDX27, ZCCHC3, PYCR1, NPM3, RALY, IGF2BP1, PLAGL2, RCOR2, HSP90AB1, ISM2, ATIC, DHRS2, SSC4D,
SPHK1, PLCG1, HABP4, SRY, RPS12, BLMH, CRLF1, SP5, AC018463.5, KDM1A, RPS7, TOMM34, KRTAP3-1, XPO5, CLUL1, BPIFB6, MEX3A, AP000351.13, CHST10, KLHL14, KB-1125A3.14, IGF2BP2, CYP2W1, NRSN2, RP11-241F15.7,
TMEM59L, TAS1R1, TM9SF4, RPS27A, ARID3A, TTLL4, EIF3C, SCAMP5, RP11-241F15.9, RPS15A, WDR46, SNX5, CNOT11, RPL27, CACNA2D4, BOD1, ARFGAP1, KRT37, RPL23, TLX2, PLCXD1, PRMT1, RPL9P8, FOXK2, ASPSCR1,
AC090774.2, FOXQ1, AIFM3, STK25, KHDRBS1, GNG4, RPN2, NCOA5, DGKK, CCNJ, RP11-146E13.5, RPL37A, IMPDH2, UBE2I, SMYD5, MAPRE1, SRC, IGLVIVOR22-1, PPP2R3B, AHCY, FGFBP3, SNRPB, SPINDOC, SSB, MTA3,
FBL, SUPT3H, RAVER2, ALDH18A1, GPR3, TUBB2B, RPS10, LCE2C, NOTUM, HNRNPA0, LRTM2, C20orf204, CHMP4B, ASXL1, FAM43B, SPATA2, FREM1, RP11-168A11.4, LYRM4, RP11-23J9.3, QARS, EEF1E1P1, PI4KAP1, BRD7, ISYNA1,
RP4-595K12.2, NAGPA, HIC2, SINHCAF, PIGU, CCDC86, PPRC1, CCAR2, CLIC4P2, MAGEF1, VIL1, SMARCD1, SMARCB1, KARS1, POU4F1, TEAD4, PRPF6, NUCLEOLIN, COL9A2, SEMA3B, DNAJC7, CARM1, NR5A1, MRGPRX4, NRBP1,
FRAS1, ZNF496, RANBP3, FUS, TPD52L2, SMARCA4, CCT4, YTHDF1, RSL1D1, IST1, AL022345.7, BYSL, HSPD1, AAR2, PABPN1, EDA, CMTM3, TMEM181, ACTR5, CCDC137, RMI2, SRSF12, NOB1, EIF2B4, USP11,
SOX8, RP11-1281K21.1, KCNG3, E2F6, RPS3A, CTD-2369P2.12, VANGL2, PHYHIPL, GPR119, IL17B, RPL14, HDAC2, ALYREF, APEX1, BMP4, RPS6, FLVCR1, NFYA, PTGDR2, NAT14, ILF3, CS, FAR2P1, RPS18, ARSI,
SRP68, ZBTB12, RPS17, NGDN, EEF1B2, IFT52, TMEM221, RAD54L, RPL4P5, RPL11, ADRA2C, PHF13, RNF216P1, RSL24D1P6, LIN28B, NPAS1, MARCKS, HNRNPA3, ELAVL1, CHKA, RNPS1, LRRC1, SMPD4, RPS8, AEN,
HOMER1, S100A1, RPL19, OLA1, PPM1H, UBE2R2, UBFD1, MAMSTR, LIG3, ISL2, PLEKHG2, ELP1, ZNF607, RP11-536C10.19, DUSP9, BEST4, HOXD1, IGF2, GNL1, CADM4, ADAM22, SOX9, RPS20P33, RPS24, SALL4,
RPL10A, TSN, EIF3L, HS2ST1, MAGEE1, CTPS2, RPS23, RP11-583F2.6, CERS1, JOSD1, ADM5, DQX1, TMEM74B, STK32C, PPM1G, CPXM1, EIF3B, RP11-241F15.1, PRMT2IP, TOMM20, UTP4, SOX4, OR2F1, PSMB5, NAT10,
RP11-577H5.1, CASKIN1, SMARCC1, ZNF853, RPL24, LRRC41, TUBB3, RPL12P25, CTD-2224J9.4, MIER2, RBM39, RPS2, METTL9, ARHGAP17, ZNF878, LAPTM4B, ACRV1, SEPTIN9, MAGED2, PPP1R9A, ITPKA, VWCE, GID8, CPE, NOMO1

Transcription factor: TGIF2 (TGFB induced factor homeobox 2)
